# Native American myopathy

Organism: Homo sapiens
Source: Enrichr library Rare Diseases AutoRIF ARCHS4 Predictions
Set type: genes associated with a disease
Resource: https://amp.pharm.mssm.edu/geneshot/

Genes (200):
AGL, CH17-472G23.4, MSS51, TPM2, TMOD4, MYBPC2, CA3, ACTA1, SMTNL1, GAMT, AC013461.1, AMPD1, GYS1, RTN2, PRKAG3, TRIM54, SGCG, ATP2A1, PROB1, YIPF7, SVIL, PFKM, PGM1, LRRC14B, RP11-451G4.2,
MYO18A, MYPN, TXLNB, TNNT3, NRAP, KIF1C, ASB15, PPP1R3A, MYOT, CLIC5, ENO3, SHISA4, OPTN, GPD1L, MYH1, FHL3, TBX15, PDLIM3, COX6A2, ADPRHL1, TMEM52, TMEM38A, FXYD1, KLHL40, PGAM2,
PPP2R3A, SMPX, SPEG, PADI2, PFKFB1, MYH7, MYLK2, RPL3L, LRRC2, ART3, SYNM, DUSP29, HSPB6, OBSCN, MYOM2, LMOD2, PHKA1, UNC45B, SYNPO2L, TCAP, NEXN, CACNB1, PERM1, ABLIM2, FITM1,
KLHL38, ABRA, RP11-766F14.2, HRC, SYNPO, NT5C1A, FBXO32, ACTN3, SCN1B, HSPB8, DUSP13B, PLN, KBTBD12, SLC25A4, PDLIM5, CSRP3, MYOZ1, KLHL31, TNNC2, TRDN, PPP1R3C, PEBP4, TCEA3, TNNI2, STYXL2,
ASB5, TACC2, CACNG1, MYOZ2, LRRC20, SLN, MYF6, PLPP7, VGLL2, CMYA5, PPP1R12B, ANKRD2, TNNI1, TNNC1, HSPB7, JPH2, CASQ2, SRPK3, ACTN2, MYL11, DES, SMTNL2, ATP2A2, SMCO1, CTNNA3,
COQ8A, ANKRD23, FHL1, FBP2, DCAF6, ASB2, KCNJ12, SNTA1, FBXO40, SGCA, RPL7P3, ASB10, MLIP, MYOM1, SH3BGR, CFL2, TNNT1, ART1, MB, SCN4A, XIRP2, MYADML2, FABP3, FYCO1, CKMT2,
DHRS7C, AK1, ASB11, USP13, MYL1, CACNA1S, MYBPC1, MYL3, CALML6, MYOZ3, TTN, LDB3, CLCN1, CAND2, HHATL, PTP4A3, ZBTB47, KLHL41, CKM, TRIM63, HSPB2-C11orf52, MYOM3, PPDPFL, MYH2, NEB,
HJV, MYO18B, PACSIN3, ALPK3, XIRP1, SMYD1, SYPL2, LDHD, CORO6, CAP2, ADSS1, JPH1, CAVIN4, BIN1, SRL, APOBEC2, LRRC39, RBM24, PYGM, POPDC3, UCP3, CASQ1, SEMA6C, C10orf71, PDE4DIP
